# immune response-activating signaling pathway

Organism: Sus scrofa
Source: Gene Ontology annotations
Aspect: biological process
Evidence codes: IBA biological aspect of ancestor

The series of molecular signals generated by a ligand binding to its receptor that lead to the activation or perpetuation of an immune response.

Genes annotated directly (3):
- A0A286ZYG6: involved in, IBA
- CD300LB (CD300 molecule like family member b): involved in, IBA
- LOC100515852 (polymeric immunoglobulin receptor): involved in, IBA

Further genes annotated to more specific terms (165):
RELA, AP3B1, LOC100519314, LAT2, KLRD1, MAPKAPK3, MAPKAPK2, EIF2B2, TRAF3IP3, HAVCR2, TEC, LY96, HHLA2, BLNK, EIF2B5, TNIP3, CD79B, IRF5, DDX3X, TIRAP, LACC1, TICAM1, NFATC2, CD3E, CD79A,
RBCK1, MS4A1, BTN1A1, IPO5, IRAK4, MEF2C, PTPN22, LAT, TLR9, TRAF6, THEMIS, HMGB1, KLHL6, CHADL, SCIMP, IRF3, BAG6, THEMIS2, CD247, C5AR2, FYN, NCR3, BLK, MYD88, NLRP6,
PLCG2, CD3D, SYK, TIFA, BTNL2, IRAK2, WNK1, LCP2, VTCN1, LOC106507518, OTULIN, TLR1, TMIGD2, UNC93B1, MNDA, SPPL3, PHB1, IRAK1, TNIP2, TLR6, MYO1G, PRKD2, TLR2, BTK, TYROBP,
LOC100512174, MAVS, NFKBIZ, PTGDR2, CD28, LRRC19, TLR10, RNF34, PDE4B, GATA3, MBL2, TLR4, LBP, HSPD1, CLEC7A, C3, ICOSLG, CLPB, CD274, RC3H1, PIK3AP1, DENND1B, DDX41, INAVA, CGAS,
CD19, IFNG, DHX58, CD8A, FYB2, NOS2, CHUK, ERMAP, C3AR1, BECN1, PTPRC, RNF135, NFAM1, GPLD1, CTLA4, CD276, NFKBIA, A0A5G2QDW5, RFTN1, TBK1, RIPK2, OAS1, CCDC92, NFKB1, ALPK1,
KDSR, TLR8, TRIM25, CD4, RNF31, TICAM2, ABL1, BMX, BAX, NMI, SH2B2, IFIH1, FCHO1, RIGI, C5AR1, MALT1, LIME1, TLR5, PRKCE, RC3H2, NR1H4, STING1, SKAP1, CMKLR1, RGCC,
LOC100513868, TIFAB, FYB1, RAB11FIP2, RPS6KA3, BTNL9, LCK, PRAM1, TLR3, XIAP, S100A14, ITK, TXK, LOC100523789, TLR7

Identifier: GO:0002757
Synonyms: immune response-activating signal transduction
Parent terms: is a activation of immune response; is a immune response-regulating signaling pathway
Child terms with annotated genes: immune response-activating cell surface receptor signaling pathway (118); innate immune response-activating signaling pathway (83)
